Autosomal Dominant Cerebellar Ataxia
Homo sapiens, Harmonizome dataset DisGeNET Gene-Disease Associations

Link: https://www.disgenet.org/browser/0/1/0/C4087347
Set type: disease
Association: gene-disease associations curated from genetic association studies
Measurement: genetic association by data aggregation from genome-wide association and other genetic association studies

Genes (28):
PDYN, KCND3, AFG3L2, PMPCA, PPP2R2B, TSHZ1, RHO, TBP, ATXN7, SPTBN2, LY6E, ATOX1, PLEKHG4, PRPH, PRKCG, ATXN1, DNMT1, ATXN3, FXN, TWNK, ATN1, CACNA1C, ITPR1, ARHGEF28, FGF14,
CACNA1G, ATXN2, CACNA1A
